Kinase: CDK1 (cyclin dependent kinase 1)
Species: Homo sapiens
Database: KEA3, PTMsigDB library
Content: substrates from PTMsigDB

Substrates (267):
ATR, RAB11FIP3, TFPT, DLGAP5, IRS2, TPR, NCKAP5L, NCOA3, ZMYM3, EEF2K, KIF20B, RGPD3, CDKN2D, ELAVL1, BIRC5, NME2, AHNAK, NUP98, HASPIN, NCAPG, LMNB1, TP53BP1, PBK, MAP2K1, HIF1A,
CSNK2A1, FOXK2, AAK1, PHF8, NUAK1, YAP1, GAPVD1, REPS2, UBAP2L, ZC3HC1, EFHD2, RANGAP1, RAD9A, CDC23, ZC3H11A, RRM2, TSC1, CEP55, EIF4G1, PRC1, AJUBA, UIMC1, BUB1, TERF1, SPAG5,
ECT2, PYCR2, LDHA, ESPL1, CENPA, DTL, FANCG, EGFR, LIG1, IL16, BLM, EIF4EBP1, NUSAP1, ITPR1, EPB41, EEF1D, RECQL5, SUPT5H, BUB1B, DEPDC1, XIAP, GATA2, ANAPC1, RPS6KB1, NEDD1,
MAP4, KMT5A, PIK3C3, NUMA1, U2AF2, TP73, DIAPH1, SEPTIN9, CSNK2B, NSFL1C, KAT5, SSR1, PIP5K1C, UBXN2B, SOD2, PTPN2, GMPS, UBE2A, NHERF1, DCTN1, LATS1, WWC1, EPN1, NINL, DCTN6,
FOXO1, NUCKS1, RAB5B, DNMT1, PAICS, ADD1, SKA3, CCNB1, BORA, PML, BCL2L11, KMT2E, RAB4A, ARHGAP19, SQSTM1, CARHSP1, RPS3, CHEK1, RSF1, DLG1, SLBP, BAD, POLR1G, CDC27, FOXM1,
PRDX1, ABI1, BRCA1, PKN2, NPM1, VCPIP1, USP16, CASP8, RGCC, VGLL4, AMPH, TK1, AKAP12, KIF4A, CDKN1A, CDC25C, RUNX1, AR, OGFR, CDCA5, HMGN5, PTPN1, NAGK, CREM, CASP9,
CLASP2, STK3, NDEL1, KIF2C, PDIA3, NME1, WWTR1, TEX14, RANBP2, PTTG2, LRRK1, H1-4, SAMHD1, LMNA, STIM1, ODF2, SIRT3, CUEDC2, UBE2I, CKAP2, CTTN, TPP1, SGO1, UGDH, RGPD8,
ORC6, TCOF1, EZH2, CDK7, MCM7, PI4KB, TOP2B, CDC7, TPX2, HNRNPK, HMGA1, MCL1, LBR, KIF22, TOP1, KIF11, RUNX2, NUP50, UHRF1, SIRT2, RPTOR, CDC25B, RGPD4, NOLC1, USP14,
UNG, TP53, ANAPC4, SP1, KRT8, NDE1, GIGYF2, RNMT, EIF4G2, NUCLEOLIN, STMN1, PDPK1, MAPK6, APLP2, DNM2, DDX3X, PITPNM1, MKI67, MAP7, DUT, KAT7, VIM, IREB2, BCL2, FEN1,
SRRM2, RCC1, RPA2, RAP1GAP, ERCC6L, POLR2A, APP, MCTS1, CDC25A, PPP1CA, NIFK, RECQL4, PDS5B, SCML2, SREBF1, PALLD, MEF2C, CDC16, TMPO, CREB1, MAPT, RGPD6, CANX, USP1, XPO1,
FLNA, RFC1, ING1, PIK3C2A, DNM1L, MDM4, SIRT1, WEE1, MAPK3, BARD1, MPLKIP, LIG3, TOP2A, E2F1, RB1, USP24, HMGCS1
